Organism: Mus musculus
Source: singleCellBase
Tissue: Kidney

Markers, PMID 31118232 (1):
- Tryobp

Markers, PMID 31118232 (1):
Tryobp

Markers, PMID 32673289 (2):
Adam33, Nos2

Cell type: Immune cells, Kidney
Papers: Single cell analysis of the developing Mouse kidney provides deeper insight into marker gene expression and ligand-receptor crosstalk | Fluid-electrolyte homeostasis requires histone deacetylase function
